Organism: Homo sapiens
Source: Harmonizome dataset DisGeNET Gene-Phenotype Associations
Set type: phenotype
Association: gene-phenotype associations curated from genetic association studies
Measurement: genetic association by data aggregation from genome-wide association and other genetic association studies

Genes (63):
- GLP1R (glucagon like peptide 1 receptor)
- IGF1 (insulin like growth factor 1)
- RABGEF1 (RAB guanine nucleotide exchange factor 1)
- SELENBP1 (selenium binding protein 1)
- LGI1 (leucine rich glioma inactivated 1)
- SPAG9 (sperm associated antigen 9)
- GFER (growth factor, augmenter of liver regeneration)
- CHRNA6 (cholinergic receptor nicotinic alpha 6 subunit)
- CUX1 (cut like homeobox 1)
- PFN2 (profilin 2)
- AVP (arginine vasopressin)
- GRXCR1 (glutaredoxin and cysteine rich domain containing 1)
- PER2 (period circadian regulator 2)
- PAEP (progestagen associated endometrial protein)
- CCL2 (C-C motif chemokine ligand 2)
- CHRNA3 (cholinergic receptor nicotinic alpha 3 subunit)
- SPRTN (SprT-like N-terminal domain)
- SIL1 (SIL1 nucleotide exchange factor)
- CHRNB4 (cholinergic receptor nicotinic beta 4 subunit)
- CHRNB3 (cholinergic receptor nicotinic beta 3 subunit)
- PANK2 (pantothenate kinase 2)
- IFNA13 (interferon alpha 13)
- KCNJ13 (potassium inwardly rectifying channel subfamily J member 13)
- CYP2D6 (cytochrome P450 family 2 subfamily D member 6 (gene/pseudogene))
- MME (membrane metalloendopeptidase)
- COMT (catechol-O-methyltransferase)
- S100B (S100 calcium binding protein B)
- CCHCR1 (coiled-coil alpha-helical rod protein 1)
- OPRM1 (opioid receptor mu 1)
- CYP3A5 (cytochrome P450 family 3 subfamily A member 5)
- APOE (apolipoprotein E)
- CHRNA4 (cholinergic receptor nicotinic alpha 4 subunit)
- TPM3 (tropomyosin 3)
- GJA1 (gap junction protein alpha 1)
- TES (testin LIM domain protein)
- RAP1A (RAP1A, member of RAS oncogene family)
- FES (FES proto-oncogene, tyrosine kinase)
- EHMT1 (euchromatic histone lysine methyltransferase 1)
- IL1B (interleukin 1 beta)
- GFAP (glial fibrillary acidic protein)
- GCG (glucagon)
- GRM5 (glutamate metabotropic receptor 5)
- LRRK2 (leucine rich repeat kinase 2)
- DSPP (dentin sialophosphoprotein)
- NTRK1 (neurotrophic receptor tyrosine kinase 1)
- ASIC3 (acid sensing ion channel subunit 3)
- ARHGEF2 (Rho/Rac guanine nucleotide exchange factor 2)
- TERF2IP (TERF2 interacting protein)
- ACHE (acetylcholinesterase (Yt blood group))
- NPPA (natriuretic peptide A)
- SHBG (sex hormone binding globulin)
- DPP4 (dipeptidyl peptidase 4)
- IFNA1 (interferon alpha 1)
- CHRNA7 (cholinergic receptor nicotinic alpha 7 subunit)
- ABCB1 (ATP binding cassette subfamily B member 1)
- ZGLP1 (zinc finger GATA like protein 1)
- SRY (sex determining region Y)
- HINT1 (histidine triad nucleotide binding protein 1)
- NT5E (5'-nucleotidase ecto)
- ADCY5 (adenylate cyclase 5)
- SLC2A4RG (SLC2A4 regulator)
- CHRNB2 (cholinergic receptor nicotinic beta 2 subunit)
- SGSH (N-sulfoglucosamine sulfohydrolase)

Set: Dizziness
Link: https://www.disgenet.org/browser/0/1/0/C0012833
